Gene set: 18698033-tableS1-ESR1
Species: Homo sapiens
Database: Harmonizome dataset GeneSigDB Published Gene Signatures
Study: PMID:18698033
Link: http://genesigdb.org/genesigdb/signaturedetail.jsp?signatureId=18698033-tableS1-ESR1
Set type: PubMedID
Association: gene-PubMedID associations by PubMedID of publication reporting gene signature
Measurement: association by data aggregation

Genes (467):
CHAD, GRIA2, MAN2B2, SEPHS1, SERPINB5, EEF1A2, HIVEP1, CSTB, COL9A3, CSTA, ZNF226, PNPO, ADAMTS3, MST1, GALNS, CBFA2T3, ZNF239, STEAP3, FABP7, IDH2, SLC13A3, KIAA0040, MSX2, NEDD4L, AREG,
IRX5, EGLN2, HDAC11, EPS15L1, CRYBG1, CNNM4, CLIP4, CXCL2, TMEM80, BTG3, TPD52, PTPRT, CREB3L2, RAB4B, MRPS30, CRYAB, GUCY1A1, DMAC2, NDUFAF3, DHRS2, HEBP1, FAM234B, ZMYND10, MISP, B3GNT3,
CYP2B6, MPHOSPH6, KRT23, TBX3, BMAL2, ZMYND8, WASF3, PAXIP1, TOB1, CX3CL1, ODC1, NAT1, PIGT, ETNK2, UGT8, PIGV, SERPINB8, BCAS1, SPOP, GLRB, DZANK1, SERPINA3, ASTN2, RBKS, RIC8B,
GFOD1, TRIM29, SEC14L2, CFB, NUBP1, RND3, FOXC1, SIDT1, PLAT, RAB26, TFF1, UQCRH, UCHL1, PIGQ, PHGDH, CLGN, CD8B, TCEAL4, ABCA3, ABTB2, GPD1L, SLC5A6, COA3, ZIC1, ALCAM,
MSN, LRP2, MMP12, BBS1, ABHD14A, OVGP1, PEX7, CBS, MALL, IRS1, HEMK2, SLC38A1, GPR37, KLF5, TRMT11, DHCR24, TFRC, ATP9A, SPR, DDC, ELOVL5, TNFRSF11A, ART3, S100A1, BEX1,
PROM1, SSH3, NOTCH1, HIVEP2, KIF16B, DSC2, SOX12, SLC9A6, COQ6, DIO1, JUP, TRIM2, CACFD1, EGR3, CRABP1, ZNF552, SYNJ2BP, CDK20, SLC22A4, PCDH8, ACTR3B, ZNF625, SCCPDH, EXD2, TSPO,
CAMK2N1, MGMT, MRPS27, TBC1D9, DNASE1L2, AAR2, STAC, BACE2, FAM171A1, IFT88, HSD17B4, CAPN6, C14orf93, MPG, SOD2, WFDC2, CYP39A1, CACNG1, CALML5, GABRP, DCXR, PLS1, SLC27A2, CIRBP, RSAD1,
ABCC8, ROGDI, NDUFAF1, GP2, OVOL2, FZD7, INAVA, YBX3, ADAMTS1, KIF13B, CP, PTGFR, CLBA1, FOXA1, ADGRG6, GOLGA1, HDAC2, AGR2, CITED1, PDCD4, PLAAT1, RPS6KA4, CCNO, FAM107A, GRAMD2B,
DNALI1, USB1, TMEM9B, BIN1, CFAP298, ESR1, NEK4, SLC6A14, ADORA2B, GALNT6, DNAJC12, MYLIP, SERPINB6, ADIPOR2, COASY, F7, NOS1AP, MKS1, FDXR, FZD9, GALNT7, IER3, SCPEP1, RAMP1, XBP1,
CIAO3, UBXN8, ZNF446, FUT8, ADGRL2, CYB5R1, KHDRBS3, DUSP5, TM4SF1, MACROH2A2, IARS2, MYB, APBB3, TCF7L1, FNIP1, PTPN13, PDZK1, ING2, SACS, TCN2, DEFB1, OGFRL1, ABCD3, CLIC3, MREG,
KLHL7, TFF3, ABCF1, VLDLR, LY6D, PTPRZ1, RCAN1, CHI3L2, TNNT1, GUSBP3, SORD, CA12, SNRNP25, RELB, KCNMB1, FAM114A2, CCL20, TTYH1, LDLRAD4, GLI3, DNAAF1, SRM, IRX4, GDF15, GSTZ1,
SRD5A1, NMU, FAM13B, PGR, MINDY1, MIPEP, CXADR, UBE2E3, POLR2L, SLC15A1, RETREG1, C21orf91, ID4, UEVLD, LAD1, FGFBP1, SOX10, CD24P4, NR2E3, SLC16A6, SREBF1, SCUBE2, ERBB4, SSBP2, NCALD,
ASAH1, VGLL1, LMO4, FBP1, EMP2, NMB, STUB1, PRR15L, CD2BP2, IL12RB2, GARS1, PEX12, ACOX3, S100A9, KIAA0753, ZNF263, THNSL2, TUFT1, MCCC2, GPR162, PRKX, INPP5J, C3orf52, PLOD3, AFTPH,
TTC12, APH1B, ICAM1, NFIL3, PKP1, LRBA, PVALB, S100A6, IGF2BP2, HSPA2, STBD1, HSD17B2, MARK1, AGTR1, MAPRE2, FOLR1, APBB2, TEX264, GFRA1, C1orf21, SLC67A1, MARCO, DNAJC1, REEP5, RPP25,
KLK5, LDHB, MICALL1, IL7, PRR13, SATB1, IFT70A, DYNC1LI2, KRT86, ELOVL2, TOM1L1, HEXIM1, TMSB15A, RYR1, PRSS23, JOSD1, PLA2G10, PRAME, GALNT3, CCNJ, CCT4, GNAI1, REPS2, PGBD5, CEBPG,
PTX3, EPHX3, TPSG1, CDK5RAP3, TP53BP2, ACOX2, SIX3, LRIG1, ABAT, HACD1, RBMS1, BMERB1, C3orf18, FABP5P11, UCK2, SYBU, AMIGO2, RBM47, CXCL1, SYNM, CFAP45, MFHAS1, THOC5, GPRC5A, ABLIM3,
SFT2D2, RPH3AL, CIB1, GPM6B, CERS4, ZNF281, ZNF217, CSGALNACT1, KLK9, CTNND2, GATA3, FAM174B, SERPINA5, SYT13, BCL11A, EVL, SOX11, RAB11FIP1, AAGAB, GLS2, CAMLG, PLA2G4A, CREBL2, UQCC1, EEIG1,
NDE1, MATN4, OCEL1, DCPS, NHERF1, GATA6, CHI3L1, DKK1, KCNJ3, KCNK5, TESMIN, ECI1, TUT4, SURF1, HYOU1, KRT16, BCOR, ANXA9, COX6C, MDFI, RLN2, RNF43, HSPB1, DUSP13B, WDR25,
MATCAP2, QDPR, AKR7A3, HHAT, SLC9A1, IL6ST, TJP3, RBM38, GSTM3, CHST2, IMPA2, IFT38, CXCL8, CPB1, NME5, CTSF, SNORA75
